Set: Galactokinase deficiency ORPHA:79237
Species: Homo sapiens
Database: Enrichr library Orphanet Augmented 2021
Set type: genes associated with a disease
Resource: http://www.orphadata.org/

Genes (101):
- ADCK5 (aarF domain containing kinase 5)
- ADISSP (adipose secreted signaling protein)
- ADRM1 (ADRM1 26S proteasome ubiquitin receptor)
- AGPAT2 (1-acylglycerol-3-phosphate O-acyltransferase 2)
- AIP (AHR interacting HSP90 co-chaperone)
- ALKBH7 (alkB homolog 7, RNA demethylase)
- ANTKMT (adenine nucleotide translocase lysine methyltransferase)
- APRT (adenine phosphoribosyltransferase)
- ARMC6 (armadillo repeat containing 6)
- AURKAIP1 (aurora kinase A interacting protein 1)
- BCKDK (branched chain keto acid dehydrogenase kinase)
- BCL2L12 (BCL2 like 12)
- BRMS1 (BRMS1 transcriptional repressor and anoikis regulator)
- CCDC22 (CCC complex scaffolding subunit CCDC22)
- CLPP (caseinolytic mitochondrial matrix peptidase proteolytic subunit)
- COMTD1 (catechol-O-methyltransferase domain containing 1)
- COPE (coat protein complex I subunit epsilon)
- CTU2 (cytosolic thiouridylase subunit 2)
- DDX49 (DEAD-box helicase 49)
- DGCR6L (DiGeorge syndrome critical region gene 6 like)
- DPM3 (dolichyl-phosphate mannosyltransferase subunit 3, regulatory)
- DUS3L (dihydrouridine synthase 3 like)
- EIF3G (eukaryotic translation initiation factor 3 subunit G)
- EIF4EBP1 (eukaryotic translation initiation factor 4E binding protein 1)
- EXOSC4 (exosome component 4)
- EXOSC5 (exosome component 5)
- FAM174C (family with sequence similarity 174 member C)
- FBXL6 (F-box and leucine rich repeat protein 6)
- FPGS (folylpolyglutamate synthase)
- GALK1 (galactokinase 1)
- GPAA1 (glycosylphosphatidylinositol anchor attachment 1)
- HSD17B10 (hydroxysteroid 17-beta dehydrogenase 10)
- JOSD2 (Josephin domain containing 2)
- LAGE3 (L antigen family member 3)
- LMAN2 (lectin, mannose binding 2)
- LYPLA2 (lysophospholipase 2)
- METTL26 (methyltransferase like 26)
- MIIP (migration and invasion inhibitory protein)
- MPG (N-methylpurine DNA glycosylase)
- MRPL12 (mitochondrial ribosomal protein L12)
- MRPL28 (mitochondrial ribosomal protein L28)
- MRPL38 (mitochondrial ribosomal protein L38)
- MRPL4 (mitochondrial ribosomal protein L4)
- MRPS12 (mitochondrial ribosomal protein S12)
- MRPS34 (mitochondrial ribosomal protein S34)
- MVB12A (multivesicular body subunit 12A)
- NCLN (nicalin)
- NDUFA11 (NADH:ubiquinone oxidoreductase subunit A11)
- NOC4L (nucleolar complex associated 4 homolog)
- NT5C (5', 3'-nucleotidase, cytosolic)
- NTHL1 (nth like DNA glycosylase 1)
- NTMT1 (N-terminal Xaa-Pro-Lys N-methyltransferase 1)
- NUBP2 (NUBP iron-sulfur cluster assembly factor 2, cytosolic)
- OXLD1 (oxidoreductase like domain containing 1)
- PAXX (PAXX non-homologous end joining factor)
- PFN1 (profilin 1)
- PGLS (6-phosphogluconolactonase)
- POLR2E (RNA polymerase II, I and III subunit E)
- PPP1CA (protein phosphatase 1 catalytic subunit alpha)
- PPP1R35 (protein phosphatase 1 regulatory subunit 35)
- PPP4C (protein phosphatase 4 catalytic subunit)
- PRELID1 (PRELI domain containing 1)
- PUSL1 (pseudouridine synthase like 1)
- RBM42 (RNA binding motif protein 42)
- RFXANK (regulatory factor X associated ankyrin containing protein)
- RNF126 (ring finger protein 126)
- RPUSD1 (RNA pseudouridine synthase domain containing 1)
- SCAND1 (SCAN domain containing 1)
- SCO2 (synthesis of cytochrome C oxidase 2)
- SDF2L1 (stromal cell derived factor 2 like 1)
- SHARPIN (SHANK associated RH domain interactor)
- SIRT6 (sirtuin 6)
- SIVA1 (SIVA1 apoptosis inducing factor)
- SLC25A1 (solute carrier family 25 member 1)
- SLC52A2 (solute carrier family 52 member 2)
- SLX9 (SLX9 ribosome biogenesis factor)
- SNAPC2 (small nuclear RNA activating complex polypeptide 2)
- SNRPB (small nuclear ribonucleoprotein polypeptides B and B1)
- SPATA2L (spermatogenesis associated 2 like)
- SSNA1 (SS nuclear autoantigen 1)
- STRA13
- STX10 (syntaxin 10)
- TBL3 (transducin beta like 3)
- THOC6 (THO complex subunit 6)
- TMED1 (transmembrane p24 trafficking protein 1)
- TMEM161A (transmembrane protein 161A)
- TMUB1 (transmembrane and ubiquitin like domain containing 1)
- TRABD (TraB domain containing)
- TRMT2A (tRNA methyltransferase 2A)
- TSSC4 (tumor suppressing subtransferable candidate 4)
- TWF2 (twinfilin actin binding protein 2)
- WDR18 (WD repeat domain 18)
- YDJC (YdjC chitooligosaccharide deacetylase homolog)
- YIF1A (Yip1 interacting factor homolog A, membrane trafficking protein)
- YIF1B (Yip1 interacting factor homolog B, membrane trafficking protein)
- ZDHHC12 (zDHHC palmitoyltransferase 12)
- ZNF408 (zinc finger protein 408)
- ZNF581 (zinc finger protein 581)
- ZNF593 (zinc finger protein 593)
- ZNHIT2 (zinc finger HIT-type containing 2)
- ZNRD2 (zinc ribbon domain containing 2)
